Organism: Homo sapiens
Source: miEAA, NPInter mature

microRNAs (4):
- hsa-miR-9-5p
- hsa-miR-4500
- hsa-miR-4458
- hsa-miR-409-5p

microRNA set: RP11-78O7.2
